pyruvate import into mitochondria
Saccharomyces cerevisiae S288C, Gene Ontology annotations

The process in which pyruvate is transported from the cytosol into the mitochondrial matrix.

Identifier: GO:0006850
Parent terms: is a import into the mitochondrion; is a pyruvate transmembrane transport
Aspect: biological process
Evidence codes: IBA biological aspect of ancestor; IDA direct assay; IEA electronic annotation; IGI genetic interaction; IMP mutant phenotype; ISO sequence orthology

Genes annotated directly (4):
- MPC1 (pyruvate transporter MPC1): involved in, IMP PMID:22628554; IMP PMID:22628558; IDA PMID:25672363; IEA; 1 more
- MPC2 (mitochondrial pyruvate carrier): involved in, IGI with MPC3 PMID:22628554; IMP PMID:22628558; IDA PMID:25672363; IEA; 1 more
- MPC3 (mitochondrial pyruvate carrier): involved in, IMP PMID:22628554; IDA PMID:25672363; IEA; IBA; 1 more
- YIA6 (NAD+ transporter): involved in, IMP PMID:12887330

Complexes and other annotated entities (2):
- Mitochondrial pyruvate carrier, fermentative isoform: involved in, IDA PMID:25672363
- Mitochondrial pyruvate carrier, respiratory isoform: involved in, IDA PMID:25672363
